Petaurista hainana: curated Gene Ontology annotations
Source: UniProt-GOA
Evidence codes: ISS sequence or structural similarity

mitochondrial inner membrane (cellular component, GO:0005743)
- MT-CYB (Cytochrome b): located in, ISS
